Organism: Homo sapiens
Source: ChEA3 tissue library, ovary
Content: genes co-expressed with the factor in samples of this tissue

Co-expressed genes (300):
TRBV25-1, TAFA1, RNASE3, MTCYBP22, OR6A2, OR2M7, OR1S1, PDZD9, KB-67B5.12, OR51L1, CCDC158, C17orf78, KIR2DS4, NDST3, IFNA6, TRBV7-7, SLC5A11, KLF12, RSU1P2, RP11-700P18.2, KLRC4, HSD17B7P2, RP11-385D13.1, AQP4, GPR156,
POTEI, RBMXL2, OR11H2, VPS35P1, COL6A6, FAM217A, BPIFB9P, PGA3, ERICH6B, HSPD1P5, TDRD15, MAGEB6, PIWIL2, RP11-32B5.2, GAPDHP52, PRAMEF32P, OR11I1P, BMS1P17, SCN7A, ARPP21, ZNF417, WASHC2EP, ADAM3B, CES5A, MTCO1P46,
OR2A3P, IFT172, RP11-1110J8.1, RP11-615I2.3, OR5H8, ZDHHC4P1, GOLGA8Q, CTC-344H19.6, CD46P1, XXBAC-B33L19.15, RP4-734P14.4, ALLC, ASS1P10, ZNF727, NUCLEOLINP2, RP11-93H10.1, OR13F1, CEACAMP4, RP11-48L13.1, CCNJP1, SIGLEC6, VDAC1P4, WIZP1, TGIF1P1, SPDYE20P,
FAM86JP, GSDMC, RP11-602M11.4, OTOGL, GLULP5, WHAMM, RP11-344P13.3, OR13A1, CTC-448F2.6, OR1S2, NAPB, RPL7P40, RP11-335E14.1, SPDYE12, CRYBA1, KCNU1, BMP10, RP11-511I11.2, RP11-162A12.3, VPS13B, FUT5, HTR1DP1, MOV10L1, SHMT1P1, REXO1L3P,
CDNF, LRRC37A7P, ADRA1A, RP11-473P24.2, P2RX7, PRSS37, RPL14P5, RPS2P45, SSC5D, FMO9P, SUMO2P6, KMT2E, OR6T1, RPS12P27, OR11H1, PSMC1P7, RP3-355L5.3, MS4A15, MICD, TMCC1P1, CTAGE3P, LRP1B, TET2, HIVEP1, ANKRD45,
HMGN2P28, SLC2A14, KLHL34, DCDC1, RP11-540B6.2, CTD-2544L4.1, NUP210L, NOSTRIN, SPDYE1, XRN1, WFDC12, RPS2P4, ATAD2B, DHRS4L1, OVCH2, ATP13A4, MYO5BP1, ASH1L, RP11-747H7.1, BRD10, AC003989.4, NPIPB15, GAPT, SLC7A13, DCDC2B,
ATP8B4, ALMS1, NBPF26, RPL21P41, NPM1P11, AC003080.4, SH3GL1P1, CTD-2302E22.1, HELZ, ACTG1P17, HERC1, GYG1P1, TNN, MYCBP2, OR13H1, REXO1L10P, RP11-548K12.6, WFDC10B, OPRM1, ANKUB1, CCDC144A, CT55, RP11-207F8.1, OR1J4, ANKRD36,
CABP5, HNRNPA1P5, RP11-6L6.2, CYP2C19, KALRN, CHRM3, GDAP2, NME9, FEM1AP2, RP11-286H14.4, NAIP, IMPG1, ART4, CD1B, OR7E24, ATP1A4, SMG1P3, ANKAR, KLRB1, OR11H12, AC124944.4, GGTLC1, SMG1, DNAH9, NBPF11,
BOLA2P1, RPRD1B, TPTE2P2, GOLGA6B, ZSCAN22, AC008268.2, FRG2KP, GS1-388B5.1, OR7E121P, SPO11, PSG8, JHY, RP13-210D15.8, RP11-809H16.3, RP11-632K20.7, CHD6, FAM194C, OR13I1P, A2ML1, SMG1P1, FAM9B, FRY, CNTNAP3B, KRT18P62, LCK,
IGKV1D-17, ANKRD36BP2, CNTN3, SPTA1, GON4L, PHB1P4, ENAM, AC004076.7, MORF4L1P1, RP11-584P21.4, ANKRD36C, LRRC37A3, NBPF14, PCF11, IFNA10, CNTRL, CADPS, USP17L11, RP11-526A4.1, OR52R1, USP17L18, CFAP161, DNAH7, CTD-3105H18.16, IGSF10,
CELA3B, KMT2C, OR5H2, DNTT, OR4F13P, NPIPB8, HCN1, RP11-497H16.8, OR52N3P, CATSPERE, ANKRD36B, USP17L6P, OR1D2, SPATA16, TOX4P1, PLCE1, WEE2, OTOA, MAGEC3, PRSS3P2, ANKRD31, SPDYE4, GUCY1B2, CTB-56J15.1, SHPRH,
CCR5, RP11-419L20.2, OR1L6, DNAH8, USP17L4, TRPA1, SCN9A, TRAV8-5, CEACAM8, RP5-882O7.4, TRBV24OR9-2, OR1I1, NBPF5P, RP11-356C4.6, SELP, SLC13A1, RGS22, MUC12, RP4-801G22.2, OR2L5, PSKH2, TRAV26-1, OR6K6, ZNF705A, OR5H7P

Transcription factor: USF3 (upstream transcription factor family member 3)
